Organism: Homo sapiens
Source: DisGeNET, all sources
Class: Sign or Symptom

Score 0.1 to 0.3 (6):
CTNNB1, CFH, CFI, CD46, MET, HELLPAR

Score below 0.1, mostly text-mined (11):
- CRP (C-reactive protein)
- FAP (fibroblast activation protein alpha)
- GNB3 (G protein subunit beta 3)
- FFAR2 (free fatty acid receptor 2)
- MIF (macrophage migration inhibitory factor)
- SLC26A4 (solute carrier family 26 member 4)
- PRSS2 (serine protease 2)
- PTGDS (prostaglandin D2 synthase)
- BSND (barttin CLCNK type accessory subunit beta)
- ARL2BP (ARF like GTPase 2 binding protein)
- REM1 (RRAD and GEM like GTPase 1)

Disease: Epigastric pain
UMLS: C0232493
